Gene list: GOMF_HISTONE_MODIFYING_ACTIVITY
Species: Homo sapiens
Database: MSigDB 2026.2.Hs, GO molecular function
Description: histone modifying activity
Exact source: GO:0140993

Members (201):
ASH1L, ATF2, ATM, ATR, AURKB, BAP1, BARD1, BAZ1B, BRCA1, BRD1, BRPF1, BRPF3, BUB1, CARM1, CDK1, CDK2, CDK9, CHEK1, CLOCK, CREBBP, DCAF1, DOT1L, DTX3L, DYRK1A, EHMT1,
EHMT2, EP300, EYA1, EYA2, EYA3, EZH1, EZH2, FBL, FBLL1, G2E3, GTF3C4, HASPIN, HAT1, HDAC1, HDAC10, HDAC11, HDAC2, HDAC3, HDAC4, HDAC5, HDAC6, HDAC7, HDAC8, HDAC9, HEMK2,
HIPK4, HLTF, HR, HUWE1, ING3, ING4, JADE1, JADE2, JAK2, JARID2, JMJD1C, JMJD6, KAT14, KAT2A, KAT2B, KAT5, KAT6A, KAT6B, KAT7, KAT8, KDM1A, KDM1B, KDM2A, KDM2B, KDM3A,
KDM3B, KDM4A, KDM4B, KDM4C, KDM4D, KDM4E, KDM4F, KDM5A, KDM5B, KDM5C, KDM5D, KDM6A, KDM6B, KDM7A, KDM8, KMT2A, KMT2B, KMT2C, KMT2D, KMT5A, KMT5B, KMT5C, MAP3K7, MCM3AP, MEAF6,
MECOM, METTL23, MIER1, MIER2, MSL2, MTA2, MYSM1, NAA40, NAA50, NAA60, NCOA3, NSD1, NSD2, NSD3, NTMT1, PADI2, PADI4, PCGF3, PCGF5, PHF10, PHF2, PHF7, PHF8, PKM, PKN1,
PRDM13, PRDM16, PRDM2, PRDM6, PRDM7, PRDM8, PRDM9, PRKAA1, PRKAA2, PRKACA, PRKCA, PRKCB, PRKDC, PRMT1, PRMT2, PRMT3, PRMT5, PRMT6, PRMT7, PRMT8, PRMT9, RAD23A, RAD23B, RIOX1, RIOX2,
RNF168, RNF2, RNF20, RPS6KA4, RPS6KA5, RSBN1, SETBP1, SETD1A, SETD1B, SETD2, SETD4, SETD5, SETD6, SETD7, SETDB1, SETDB2, SETMAR, SIRT1, SIRT2, SIRT3, SIRT4, SIRT5, SIRT6, SIRT7, SMYD1,
SMYD2, SMYD3, SMYD5, SUDS3, SUV39H1, SUV39H2, TADA2A, TAF1, TAF10, TAF1L, TAF9, TGM2, TP53BP1, TRIM37, UBR2, UHRF1, USP16, USP22, USP3, USP36, USP49, USP51, USP7, UTY, VRK1,
WDR5
